Organism: Caenorhabditis elegans
Source: WormEnrichr library GO Biological Process GeneRIF
Set type: genes linked to the term through PubMed papers that mention both

Genes (51):
aff-1 bli-3 cdk-1 ced-7 ced-8 cpna-1 dat-1 ddr-1 ddr-2 dnj-14 dyn-1 dys-1 eff-1 fdgt-1 gar-3 ina-1 let-7 lgg-1 lgg-2 lin-39 lit-1 lpr-1 mod-5 nhx-2 nuc-1
osm-9 pbo-1 rab-10 rab-11.1 rab-5 rab-6.1 ral-1 sar-1 sec-10 sec-22 sep-1 sid-5 sma-6 sorf-1 sorf-2 spd-2 srp-2 swip-10 tom-1 tsp-15 unc-13 unc-18 vab-10 vps-33.1 vps-33.2
wrm-1

Set: membrane fusion (GO:0061025)
